Organism: Dictyostelium discoideum
Source: Gene Ontology annotations
Aspect: molecular function
Evidence codes: IBA biological aspect of ancestor; IEA electronic annotation

Genes annotated directly (1):
- dhak: enables, IEA; IBA

GO term: glycerone kinase activity
Catalysis of the reaction: ATP + glycerone = ADP + glycerone phosphate + 2 H+.
Identifier: GO:0004371
Parent terms: is a kinase activity; is a phosphotransferase activity, alcohol group as acceptor
